Organism: Xenopus tropicalis
Source: Alliance of Genome Resources disease annotations
Evidence codes: IEA electronic annotation

Associated genes (1):
- notch3 (notch 3): implicated via orthology, IEA based on NOTCH3 (Hsa), Notch3 (Mmu), Notch3 (Rno)

Disease: autosomal dominant cerebral arteriopathy with subcortical infarcts and leukoencephalopathy 1
A CADASIL characterized by migraine, strokes, and white matter lesions that has material basis in heterozygous mutation in the NOTCH3 gene on chromosome 19p13.
Identifier: DOID:0111035
Synonyms: autosomal dominant cerebral arteriopathy with subcortical infarcts and leukoencephalopathy type 1; CADASIL 1; CADASIL1; cerebral arteriopathy with subcortical infarcts and leukoencephalopathy 1; hereditary dementia, multi-infarct type
Parent terms: is a autosomal dominant disease; is a CADASIL
